Organism: Saccharomyces cerevisiae S288C
Source: Saccharomyces Genome Database phenotype annotations

Genes whose perturbation gives this phenotype (1):
- RPL24A (60S ribosomal protein eL24 RPL24A): null, classical genetics, frequency of spontaneous generation and induced [PSI+] generation (overproducing the prion domain (N PMID:42631351

Phenotype: prion formation: normal
The conversion from the state of being prion-free to the state of having prions.
